GO term: alanyl-tRNA aminoacylation
Species: Arabidopsis thaliana
Database: Gene Ontology annotations
Description: The process of coupling alanine to alanyl-tRNA, catalyzed by alanyl-tRNA synthetase. The alanyl-tRNA synthetase is a class-II synthetases. The activated amino acid is transferred to the 3'-OH group of an alanine accetping tRNA.
Identifier: GO:0006419
Parent terms: is a tRNA aminoacylation for protein translation
Child terms with annotated genes: mitochondrial alanyl-tRNA aminoacylation (1)
Aspect: biological process
Evidence codes: IBA biological aspect of ancestor; IEA electronic annotation

Genes annotated directly (3):
- ALATS (Alanyl-tRNA synthetase): involved in, IEA; IBA
- AT3G16565 (threonyl and alanyl tRNA synthetase second additional domain-containing protein): involved in, IEA
- EMB1030 (Alanyl-tRNA synthetase, class IIc): involved in, IEA; IBA
